Mitochondrial respiratory chain defects
Homo sapiens, DisGeNET, all sources

UMLS: C2751582
Class: Finding

Score 0.1 to 0.3 (21):
SLC25A4, CRAT, MT-ATP6, MT-CO1, MT-CO3, MT-CYB, MT-ND1, MT-ND2, MT-ND4, MT-ND4L, MT-ND5, MT-ND6, NDUFS2, PPM1B, SLC3A1, PREPL, FBXL4, QRICH1, TRMU, CAMKMT, PNPT1
